oxidoreductase activity, acting on paired donors, with incorporation or reduction of molecular oxygen, reduced flavin or flavoprotein as one donor, and incorporation of one atom of oxygen
Schizosaccharomyces pombe, Gene Ontology annotations

Catalysis of an oxidation-reduction (redox) reaction in which hydrogen or electrons are transferred from reduced flavin or flavoprotein and one other donor, and one atom of oxygen is incorporated into one donor.

Identifier: GO:0016712
Parent terms: is a monooxygenase activity; is a oxidoreductase activity, acting on paired donors, with incorporation or reduction of molecular oxygen
Child terms with annotated genes: squalene monooxygenase activity (1); sterol 14-demethylase activity (1)
Aspect: molecular function
Evidence codes: IEA electronic annotation

Genes annotated directly (1):
- coq6 (monooxygenase Coq6): enables, IEA

Further genes annotated to more specific terms (2):
- erg1 (squalene monooxygenase Erg1)
- erg11 (sterol 14-demethylase)
